Organism: Homo sapiens
Source: miEAA, miRTarBase mature

microRNAs (49):
hsa-let-7b-5p hsa-miR-1184 hsa-miR-1266-3p hsa-miR-129-5p hsa-miR-1303 hsa-miR-1306-5p hsa-miR-130b-3p hsa-miR-141-3p hsa-miR-148a-3p hsa-miR-150-5p hsa-miR-186-3p hsa-miR-200a-3p hsa-miR-218-5p hsa-miR-29c-3p hsa-miR-3149 hsa-miR-3180-5p hsa-miR-3620-3p hsa-miR-3674 hsa-miR-4423-5p hsa-miR-4438 hsa-miR-4524a-3p hsa-miR-4524b-3p hsa-miR-4698 hsa-miR-4700-3p hsa-miR-4701-5p
hsa-miR-4705 hsa-miR-4731-5p hsa-miR-4732-5p hsa-miR-4781-3p hsa-miR-483-5p hsa-miR-500b-3p hsa-miR-5089-5p hsa-miR-520a-5p hsa-miR-525-5p hsa-miR-5589-5p hsa-miR-619-5p hsa-miR-6501-5p hsa-miR-6504-3p hsa-miR-6506-5p hsa-miR-6784-3p hsa-miR-6832-5p hsa-miR-6861-3p hsa-miR-6862-3p hsa-miR-6865-3p hsa-miR-7151-3p hsa-miR-7156-3p hsa-miR-744-3p hsa-miR-888-3p hsa-miR-92a-3p

microRNA set: KIAA1549
